# farnesoic acid O-methyltransferase activity

Organism: Drosophila melanogaster
Source: Gene Ontology annotations
Aspect: molecular function
Evidence codes: IDA direct assay; IEA electronic annotation

Catalysis of the reaction: (2E,6E)-farnesoate + S-adenosyl-L-methionine = methyl (2E,6E)-farnesoate + S-adenosyl-L-homocysteine. Also converts juvenile hormone III carboxylate into juvenile hormone-III.

Genes annotated directly (1):
- jhamt (juvenile hormone acid methyltransferase): enables, IDA PMID:14530389; IDA PMID:18549957; IEA

Shown not to apply (1):
- CG10527 (uncharacterized protein): enables, IDA PMID:18242777

Identifier: GO:0019010
Synonyms: juvenile hormone acid methyltransferase activity; juvenile hormone-III synthase activity; S-adenosyl-methionine:farnesoic acid O-methyltransferase activity
Parent terms: is a O-methyltransferase activity; is a S-adenosylmethionine-dependent methyltransferase activity
